Organism: Homo sapiens
Source: ChEA3 tissue library, urinary
Content: genes co-expressed with the factor in samples of this tissue

Co-expressed genes (300):
OTOG, PRSS56, RP11-597A11.4, DUX4L45, DRD5P2, OR5D17P, USP17L6P, RP11-56P9.10, PPP1R26P2, RP11-618M23.1, AC152010.1, SLC9A3P3, CNGA2, STC2, RP11-321E2.2, MED9, U82695.5, RP11-497J7.4, OPN1MW3, RBMXL3, RBM22P6, RP1-272E8.2, CBLL2, TRIM67, DNM1P34,
UBTFL2, OR8H1, GRAMD4P7, MYT1L, RBP3, ARHGAP22, OR6C71P, RP11-153I24.5, AC079355.1, NXF4, GOLGA8G, PSG7, SLC7A5, METTL15P3, AE000660.4, ELL2P4, RP11-189G24.2, ACTR3BP2, TOPORSLP, RP11-566K19.12, AC008132.13, ITIH6, SALL4P2, RP11-1081L13.3, CDC27P1,
PACRGL, RNASE10, CXorf58, XKR9, RP11-432M8.5, SAGE4P, RP11-208P4.1, COL20A1, ADAM30, RP11-10O17.1, GOLGA6L22, GRAMD4P3, SPC25, LDHBP1, CA5AP1, ADAM3A, PABPC1P8, PPP1R26P3, TECTB, RP11-126O22.2, ACBD7, RP11-107P7.6, C4orf36, PSG11, DPY19L2P2,
HERC2P8, OR4F17, RP11-313I2.5, AGBL1, OR4G3P, OR4A41P, CFAP54, HERC2P5, WTAPP1, CHRNB4, ANKRD30B, CTB-113I20.1, RP3-428A13.1, AC105342.1, SCN10A, PCDH11Y, GOLGA6A, OR6B2, CCER1, LCN8, SPATA31F1, CTC-539A10.7, RP11-153M7.3, MORC4, FCRL4,
ZAN, NEURL1, NOS2P3, PRNT, NLRP5, MAGEB18, REXO1L1P, OR5B15P, ANKRD66, DNAH9, USP17L9P, GPR26, FAM47C, TRIM51HP, HCN1, CLUHP4, CYSLTR1, PRR19, ACTL11P, TYR, PHKBP1, AMDHD1, TPD52L3, RP11-204E4.4, FOXR2,
OR5D2P, GSG1, GRM4, OR7E94P, DCAF8L1, RGS8, RTBDN, DDX53, MAGEB4, RP11-358N4.6, FTO, CNGA3, SPATA31B1P, IGHV3-32, GTF2IP13, OR4A14P, SAGE2P, TBC1D28, RP11-529A4.4, E2F3P2, AADACL3, SAGE3P, USP17L22, NPFFR1, NOL8P1,
RP11-75A9.1, FRMPD2, RP11-308D16.2, LDHAL6CP, TMEM268, RP11-546B8.6, OR4C2P, ZFRP1, FAM47DP, REXO1L2P, RP11-98P2.1, ZKSCAN3, AC009541.1, MGAT4C, TOGARAM2, KCNC1, GYG2P1, OR4F8P, LUZP4, PSG6, SLC24A4, PRLHR, OR5AK3P, RP11-624J6.2, OR5D13,
EYS, ASMT, LRRTM4, OR51F2, MCF2L2, CTB-134H23.3, OR4A43P, RP11-560L11.1, NLRP13, SP7, RP11-680E19.2, ZNF402P, GRIN2C, MEFV, TBC1D8B, GPR179, RP1-274L7.4, WDR87, SV2C, RP11-14I2.2, SPATA31D1, CYB5R5, RP11-111A24.2, TRIM51EP, GRK1,
OR1M1, SNX19P1, OR5AP2, TMEM196, LRIT1, NLRP2B, SLC28A2, CEACAM22P, GLIPR1L2, RTL9, OR5M1, SLCO1A2, RP11-583F24.3, SPZ1, TRIM64B, RRP12, ZNF665, TERF2, RASEF, HTN1, SLC4A8, SIRPB3P, RILPL2, RP5-1000K24.2, TCTN1,
TMEM182, C16orf96, GHC-1077H7.2, GABRG3, RP11-307A17.2, KRT42P, DRP2, SPATA31D5P, GLUD1P9, TLR12P, GARIN3, FAM9B, ABCA17P, MIP, BLOC1S6, NWD1, KCNA7, FKBP4P8, CTC-441N14.4, CRYBB2P1, MIPEPP2, RP11-74M13.4, LCE1F, BRS3, RP4-673D20.4,
DUX4L26, TRIM64DP, NCAN, DNTTIP2, KRT8P27, ALOX15P2, GNRHR2, SLC22A20P, KIF6, PGM5P2, COPS7B, XAGE5, KIF2B, VWC2, RGMA, RP11-25C15.1, TMEM212, CACNG8, RP11-548K12.9, ZNF705G, DNAH10, OR11H13P, MAP1LC3C, REDIC1, RP11-313I2.7,
MS4A4E, DNM1P46, ASB3, OR4C11, PRAMEF30P, OR6C69P, PARP15, PRSS40A, AARD, PSG8, TCF23, CCDC73, GOLGA8R, TARS2P1, KLRD1, TET1P1, RP11-471G13.5, PABIR3, VWCE, ZNF101P1, PKDREJ, OR8K1, PSMB11, IHO1, ELOCP33

Transcription factor: LHX3 (LIM homeobox 3)
